GO term: regulation of cellular response to osmotic stress
Species: Sus scrofa
Database: Gene Ontology annotations
Description: Any process that modulates the frequency, rate or extent of the cellular response to osmotic stress.
Identifier: GO:0106049
Parent terms: is a regulation of response to osmotic stress; is a regulation of cellular response to stress
Regulates: regulates cellular response to osmotic stress
Child terms with annotated genes: regulation of cellular hyperosmotic salinity response (3); regulation of intrinsic apoptotic signaling pathway in response to osmotic stress (2)
Aspect: biological process
Evidence codes: IEA electronic annotation

Genes annotated directly (1):
- CLN3 (CLN3 lysosomal/endosomal transmembrane protein, battenin): involved in, IEA

Further genes annotated to more specific terms (5):
EFHD1, EPO, LETM1, PTGS2, SLC25A23
